Cell type: Monocyte, Decidua
Species: Homo sapiens
Database: CellMarker 2.0
Cell Ontology: CL:0000576
Papers: The Immune Atlas of Human Deciduas With Unexplained Recurrent Pregnancy Loss. Frontiers in immunology 2021 (PMID 34168655)
Tissue: Decidua
Condition: normal

Marker genes (10):
- CCL20 (C-C motif chemokine ligand 20): experiment (PMID 34168655)
- CXCL2 (C-X-C motif chemokine ligand 2): experiment (PMID 34168655)
- CXCL3 (C-X-C motif chemokine ligand 3): experiment (PMID 34168655)
- EREG (epiregulin): experiment (PMID 34168655)
- FBP1 (fructose-bisphosphatase 1): experiment (PMID 34168655)
- IL1B (interleukin 1 beta): experiment (PMID 34168655)
- MARCO (macrophage receptor with collagenous structure): experiment (PMID 34168655)
- OLR1 (oxidized low density lipoprotein receptor 1): experiment (PMID 34168655)
- S100A8 (S100 calcium binding protein A8): experiment (PMID 34168655)
- TIMP1 (TIMP metallopeptidase inhibitor 1): experiment (PMID 34168655)
